# Obstetric Labor, Premature

Organism: Homo sapiens
Source: Harmonizome dataset CTD Gene-Disease Associations
Set type: disease
Association: gene-disease associations by manual literature curation
Measurement: association by literature curation

Genes (75):
- IL6 (interleukin 6)
- CCL2 (C-C motif chemokine ligand 2)
- REN (renin)
- CXCL8 (C-X-C motif chemokine ligand 8)
- MPO (myeloperoxidase)
- TNF (tumor necrosis factor)
- NR3C1 (nuclear receptor subfamily 3 group C member 1)
- IL2 (interleukin 2)
- IL1B (interleukin 1 beta)
- CAPN2 (calpain 2)
- MMP2 (matrix metallopeptidase 2)
- MAPK3 (mitogen-activated protein kinase 3)
- MAPK1 (mitogen-activated protein kinase 1)
- NGF (nerve growth factor)
- NPPA (natriuretic peptide A)
- MMP9 (matrix metallopeptidase 9)
- FAS (Fas cell surface death receptor)
- TGFB1 (transforming growth factor beta 1)
- CCL3 (C-C motif chemokine ligand 3)
- NOS3 (nitric oxide synthase 3)
- VEGFA (vascular endothelial growth factor A)
- NOS2 (nitric oxide synthase 2)
- BAX (BCL2 associated X, apoptosis regulator)
- INS (insulin)
- IFNG (interferon gamma)
- IL10 (interleukin 10)
- NR3C2 (nuclear receptor subfamily 3 group C member 2)
- BCL2 (BCL2 apoptosis regulator)
- FOS (Fos proto-oncogene, AP-1 transcription factor subunit)
- ADRB2 (adrenoceptor beta 2)
- PTGS2 (prostaglandin-endoperoxide synthase 2)
- SLC22A9 (solute carrier family 22 member 9)
- RELA (RELA proto-oncogene, NF-kB subunit)
- PPBP (pro-platelet basic protein)
- ABCC3 (ATP binding cassette subfamily C member 3)
- FASLG (Fas ligand)
- OXT (oxytocin/neurophysin I prepropeptide)
- CASP3 (caspase 3)
- AGT (angiotensinogen)
- IL4 (interleukin 4)
- PRL (prolactin)
- SOD2 (superoxide dismutase 2)
- CFLAR (CASP8 and FADD like apoptosis regulator)
- CRH (corticotropin releasing hormone)
- NFKB1 (nuclear factor kappa B subunit 1)
- NCF1 (neutrophil cytosolic factor 1)
- CTNNB1 (catenin beta 1)
- LEP (leptin)
- ACE (angiotensin I converting enzyme)
- NEFM (neurofilament medium chain)
- GFAP (glial fibrillary acidic protein)
- ADAMTS1 (ADAM metallopeptidase with thrombospondin type 1 motif 1)
- VCAM1 (vascular cell adhesion molecule 1)
- CALCA (calcitonin related polypeptide alpha)
- CX3CL1 (C-X3-C motif chemokine ligand 1)
- NFKBIA (NFKB inhibitor alpha)
- MYH7 (myosin heavy chain 7)
- MMP1 (matrix metallopeptidase 1)
- CCN2 (cellular communication network factor 2)
- EGR1 (early growth response 1)
- STAT3 (signal transducer and activator of transcription 3)
- IL1A (interleukin 1 alpha)
- TGFB3 (transforming growth factor beta 3)
- CAT (catalase)
- EDN1 (endothelin 1)
- DDIT3 (DNA damage inducible transcript 3)
- CCND1 (cyclin D1)
- MMP14 (matrix metallopeptidase 14)
- AVP (arginine vasopressin)
- GSTA2 (glutathione S-transferase alpha 2)
- GCLM (glutamate-cysteine ligase modifier subunit)
- PDGFB (platelet derived growth factor subunit B)
- ABCB11 (ATP binding cassette subfamily B member 11)
- FN1 (fibronectin 1)
- CYBB (cytochrome b-245 beta chain)

Link: http://ctdbase.org/detail.go?type=disease&acc=MESH:D007752
